microRNA set: RP11-333I13.1
Species: Homo sapiens
Database: miEAA, NPInter mature

microRNAs (1):
hsa-miR-106a-3p
